hsa-miR-4658
Homo sapiens, Harmonizome dataset TargetScan Predicted Conserved microRNA Targets

Link: http://www.targetscan.org/cgi-bin/targetscan/vert_70/targetscan.cgi?mirg=hsa-miR-4658
Set type: microRNA
Association: target gene-microRNA associations predicted using conserved miRNA seed sequences
Measurement: association by computational motif search

Genes (103):
- CLDN10 (claudin 10)
- ARID5B (AT-rich interaction domain 5B)
- RFX4 (regulatory factor X4)
- IDH1 (isocitrate dehydrogenase (NADP(+)) 1)
- EPHA3 (EPH receptor A3)
- OLA1 (Obg like ATPase 1)
- COL15A1 (collagen type XV alpha 1 chain)
- PRKCQ (protein kinase C theta)
- COG3 (component of oligomeric golgi complex 3)
- NCDN (neurochondrin)
- MEFV (MEFV innate immunity regulator, pyrin)
- PGM2L1 (phosphoglucomutase 2 like 1)
- TCF20 (transcription factor 20)
- SHISA9 (shisa family member 9)
- GOLGA1 (golgin A1)
- FKBP10 (FKBP prolyl isomerase 10)
- GXYLT1 (glucoside xylosyltransferase 1)
- ZNF706 (zinc finger protein 706)
- KALRN (kalirin RhoGEF kinase)
- JMY (junction mediating and regulatory protein, p53 cofactor)
- CHD7 (chromodomain helicase DNA binding protein 7)
- TET3 (tet methylcytosine dioxygenase 3)
- SORCS1 (sortilin related VPS10 domain containing receptor 1)
- NBEA (neurobeachin)
- ECM1 (extracellular matrix protein 1)
- GGNBP2 (gametogenetin binding protein 2)
- VGLL3 (vestigial like family member 3)
- CREB5 (cAMP responsive element binding protein 5)
- SMAD5 (SMAD family member 5)
- SFRP1 (secreted frizzled related protein 1)
- YWHAZ (tyrosine 3-monooxygenase/tryptophan 5-monooxygenase activation protein zeta)
- HOXC8 (homeobox C8)
- CASZ1 (castor zinc finger 1)
- EFEMP1 (EGF-like fibulin extracellular matrix protein 1)
- SMIM17 (small integral membrane protein 17)
- TEX261 (testis expressed 261)
- GALNT7 (polypeptide N-acetylgalactosaminyltransferase 7)
- CYBRD1 (cytochrome b reductase 1)
- ZNF652 (zinc finger protein 652)
- NFKBIZ (NFKB inhibitor zeta)
- GLIS3 (GLIS family zinc finger 3)
- KCNS2 (potassium voltage-gated channel modifier subfamily S member 2)
- GDF6 (growth differentiation factor 6)
- GAREM1 (GRB2 associated regulator of MAPK1 subtype 1)
- FOXN3 (forkhead box N3)
- MAP7D1 (MAP7 domain containing 1)
- UBE2E2 (ubiquitin conjugating enzyme E2 E2)
- SEZ6L (seizure related 6 homolog like)
- ZFP14 (ZFP14 zinc finger protein)
- UNC80 (unc-80 subunit of NALCN channel complex)
- ATRN (attractin)
- SCNN1G (sodium channel epithelial 1 subunit gamma)
- NCOA1 (nuclear receptor coactivator 1)
- ABHD4 (abhydrolase domain containing 4, N-acyl phospholipase B)
- NKX3-2 (NK3 homeobox 2)
- KIF3C (kinesin family member 3C)
- SRGAP2 (SLIT-ROBO Rho GTPase activating protein 2)
- CAMK2B (calcium/calmodulin dependent protein kinase II beta)
- ATP2B2 (ATPase plasma membrane Ca2+ transporting 2)
- GOSR1 (golgi SNAP receptor complex member 1)
- SLC2A1 (solute carrier family 2 member 1)
- NECTIN2 (nectin cell adhesion molecule 2)
- SCARB1 (scavenger receptor class B member 1)
- USP37 (ubiquitin specific peptidase 37)
- STX11 (syntaxin 11)
- LRRC10B (leucine rich repeat containing 10B)
- CDKN2B (cyclin dependent kinase inhibitor 2B)
- RAPGEFL1 (Rap guanine nucleotide exchange factor like 1)
- BCL11A (BCL11 transcription factor A)
- C11orf96 (chromosome 11 open reading frame 96)
- REEP1 (receptor accessory protein 1)
- ARFGEF1 (ARF guanine nucleotide exchange factor 1)
- SPOCK2 (SPARC (osteonectin), cwcv and kazal like domains proteoglycan 2)
- TNPO2 (transportin 2)
- EEF2K (eukaryotic elongation factor 2 kinase)
- PIANP (PILR alpha associated neural protein)
- TRA2B (transformer 2 beta homolog)
- ELAVL1 (ELAV like RNA binding protein 1)
- CAMK2A (calcium/calmodulin dependent protein kinase II alpha)
- NSD1 (nuclear receptor binding SET domain protein 1)
- PEAR1 (platelet endothelial aggregation receptor 1)
- JMJD8 (jumonji domain containing 8)
- CAPN6 (calpain 6)
- BTBD7 (BTB domain containing 7)
- LMX1B (LIM homeobox transcription factor 1 beta)
- BNC2 (basonuclin zinc finger protein 2)
- TENT5C (terminal nucleotidyltransferase 5C)
- RALBP1 (ralA binding protein 1)
- HIPK2 (homeodomain interacting protein kinase 2)
- PIK3R3 (phosphoinositide-3-kinase regulatory subunit 3)
- MR1 (major histocompatibility complex, class I-related)
- TTBK1 (tau tubulin kinase 1)
- ONECUT2 (one cut homeobox 2)
- OLFML2A (olfactomedin like 2A)
- SMURF1 (SMAD specific E3 ubiquitin protein ligase 1)
- TTC33 (tetratricopeptide repeat domain 33)
- SHANK3 (SH3 and multiple ankyrin repeat domains 3)
- COL4A4 (collagen type IV alpha 4 chain)
- AKT2 (AKT serine/threonine kinase 2)
- TANC2 (tetratricopeptide repeat, ankyrin repeat and coiled-coil containing 2)
- SOX6 (SRY-box transcription factor 6)
- QKI (QKI, KH domain containing RNA binding)
- ANKRD52 (ankyrin repeat domain 52)
